Organism: Homo sapiens
Source: Enrichr library Azimuth 2023
Set type: marker genes of a cell type
Resource: https://azimuth.hubmapconsortium.org/

Genes (9):
- LAMA3 (laminin subunit alpha 3)
- SCEL (sciellin)
- DST (dystonin)
- GPRC5A (G protein-coupled receptor class C group 5 member A)
- ARHGEF26 (Rho guanine nucleotide exchange factor 26)
- SPOCK2 (SPARC (osteonectin), cwcv and kazal like domains proteoglycan 2)
- RTKN2 (rhotekin 2)
- AGER (advanced glycosylation end-product specific receptor)
- LMO7 (LIM domain 7)

Set: Lung v1-L2-Alveolar Epithelial Type 1
